Myofibroblast, Ascending aorta
Mus musculus, CellMarker 2.0

Cell Ontology: CL:0000186
Papers: Vascular Smooth Muscle Cell Subpopulations and Neointimal Formation in Mouse Models of Elastin Insufficiency. Arteriosclerosis, thrombosis, and vascular biology 2021 (PMID 34587758)
Tissue: Ascending aorta
Condition: normal

Marker genes (4):
- Ccn4 (cellular communication network factor 4): reported as Wisp1; experiment (PMID 34587758)
- Col1a1 (collagen, type I, alpha 1): experiment (PMID 34587758)
- Col3a1 (collagen, type III, alpha 1): experiment (PMID 34587758)
- Podn (podocan): experiment (PMID 34587758)
